Childhood disintegrative disorder
Homo sapiens, Enrichr library Rare Diseases AutoRIF Gene Lists

Set type: genes associated with a disease
Resource: https://amp.pharm.mssm.edu/geneshot/

Genes (12):
GABRB3, CARS1, MBP, USF3, CFP, ABR, TRRAP, BDNF, SHANK3, HEXA, ADSL, NNT
